# congenital stationary night blindness 1B

Organism: Drosophila melanogaster
Source: Alliance of Genome Resources disease annotations

A congenital stationary night blindness characterized by autosomal recessive inheritance that has material basis in mutation in the GRM6 gene on chromosome 5q35.

Associated genes (1):
- mtt (mangetout): implicated, CEA (P{TRiP.HMS02793}unspecified) PMID:38255972

Identifier: DOID:0110865
Synonyms: congenital stationary night blindness 1B autosomal recessive; congenital stationary night blindness, type 1B; CSNB1B
Parent terms: is a congenital stationary night blindness; is a autosomal recessive disease
